PMC7809767 F3
Homo sapiens, Enrichr library PFOCR Pathways 2023

Study: PMC7809767
Set type: genes read from a pathway figure of a published paper
Resource: https://pfocr.wikipathways.org/

Genes (31):
- SYNCRIP (synaptotagmin binding cytoplasmic RNA interacting protein)
- NF2 (NF2, moesin-ezrin-radixin like (MERLIN) tumor suppressor)
- AJUBA (ajuba LIM protein)
- PRKCA (protein kinase C alpha)
- PPA1 (inorganic pyrophosphatase 1)
- PTPRD (protein tyrosine phosphatase receptor type D)
- MDM2 (MDM2 proto-oncogene)
- GABPA (GA binding protein transcription factor subunit alpha)
- TP73 (tumor protein p73)
- TRP73
- KCTD2 (potassium channel tetramerization domain containing 2)
- STK11 (serine/threonine kinase 11)
- CTNNB1 (catenin beta 1)
- LATS2 (large tumor suppressor kinase 2)
- AURKA (aurora kinase A)
- CENPA (centromere protein A)
- ZNF207 (zinc finger protein 207)
- NFKBIA (NFKB inhibitor alpha)
- TP53 (tumor protein p53)
- LIMK2 (LIM domain kinase 2)
- ZFP207
- GSK3B (glycogen synthase kinase 3 beta)
- STUB1 (STIP1 homology and U-box containing protein 1)
- SMAD4 (SMAD family member 4)
- RALA (RAS like proto-oncogene A)
- IKBKB (inhibitor of nuclear factor kappa B kinase subunit beta)
- MAP9 (microtubule associated protein 9)
- CPAP (centrosome assembly and centriole elongation protein)
- BCL2L11 (BCL2 like 11)
- GABPB1 (GA binding protein transcription factor subunit beta 1)
- TACC3 (transforming acidic coiled-coil containing protein 3)
